Organism: Caenorhabditis elegans
Source: Alliance of Genome Resources disease annotations
Evidence codes: IEA electronic annotation

Associated genes (1):
- F42C5.9 (PH domain-containing protein): implicated via orthology, IEA based on ACTL7A (Hsa)

Disease: spermatogenic failure 86
A spermatogenic failure characterized by acrosomal defects of the spermatozoa, resulting in oocyte activation deficiency and fertilization failure, that has material basis in homozygous or compound heterozygous mutation in the ACTL7A gene on chromosome 9q31.3.
Identifier: DOID:0070585
Synonyms: SPGF86
Parent terms: is a autosomal recessive disease; is a spermatogenic failure
